# OB inner plexiform layer

Organism: Mus musculus
Source: Enrichr library Allen Brain Atlas
Set type: genes expressed above or below the brain average in a brain structure
Resource: http://www.brain-map.org/

Up-regulated or higher (301):
Idh2, Kdm6a, Dact1, Cdhr5, Dlx2, Adamts5, Fn1, Ankrd23, Fabp7, Hey2, Nphp1, CALML5, Cdkn1b, Hbp1, Ltbp2, Chml, Adcy8, Tnxb, Rac2, Sfmbt1, Lix1, Sntg2, Dock10, Ccl11, Dkk4,
Dpys, Fgf8, Prss45, Ankrd45, Art1, ZNF688, Nfatc1, Decr1, Adgrf4, Sec24c, Pkp4, Ano4, Pax6, Ankrd34c, Kdm6b, Eomes, Cyp20a1, Islr, Rhobtb3, Frzb, Rgr, Kitl, Eya3, Lgr5, Otud6a,
Selp, Abcd3, Rasa2, Prokr2, Bace2, Zkscan5, ZNF799, Mpeg1, Sash1, Klhl5, Bard1, Pknox1, Ly86, Tab1, Tent4b, Npffr2, Otop2, Cyp7a1, Ablim3, CXORF23, Pcbp3, Hoxa10, Cimap1c, Galnt4, Cand2,
Cask, Gnai3, Mapkbp1, Ano6, Sack1b, Sema6c, Tm7sf3, C1ORF234, Cdkn1a, Fstl5, Apold1, Pcdhga9, Ccnl1, Sall1, Nipbl, Syt6, Acvr2b, Id3, Tspan15, Cdcp1, Tbx6, Syt10, Tnfaip8, Plekha2, Lrch2,
Map3k1, Cacng5, Cldn7, Ift140, Chst4, Kank3, Dll1, Ankfn1, Lhfpl3, Sema3c, Tbx21, Pcdhga10, Adamts19, Kifc3, Slc22a3, Sema6a, Slc16a8, Sp8, Vipr2, Zfp516, Scgn, Heyl, Nherf4, Igsf3, Lgr6,
Prim1, Vamp7, Ceacam1, Cd300a, Scamp2, Krt14, Ctdsp1, Med11, Ptpro, Pbx3, Ampd2, Ctbp2, Csdc2, Scyl2, Cln6, Npr1, Phf2, Tmem131l, Crisp2, Wnt3, Fosb, Tnpo1, Penk, Csn2, Dlx6,
Osr2, Rad17, SLCO1B3, CXORF66, Nudt16, Il1b, Pcdhga11, C11ORF96, Derl3, Gpsm1, Cdh4, Sebox, Vsig2, Trdn, Lancl3, Mtor, Trim24, Lrrc55, Adamts18, Lama3, Fbln2, Cpne4, Tubgcp4, Cemip2, Tmod3,
Itga6, Cnpy1, Th, Tspan4, Kcnb2, Ccr3, Lonrf3, Zfp609, Pabpc5, Insyn2a, Gng4, Abl2, Snx24, Cpa6, Epgn, Metap1d, Wnt5a, Grip2, Il1rn, TP53BP2, Nos2, Prune2, Disp3, Col24a1, Akap13,
Pcdh18, Ccr4, Hrh2, Txnrd3, Ccdc33, Fcrla, Tssk4, Zbtb40, Zfp82, Alx3, Chsy1, Tmem168, Slc9a9, Crhr1, Golga4, Plekha1, Arx, Sall3, Bub1b, Mitf, Ppm1j, Pitpnm3, Lgr4, Lrp8, Hmgxb4,
Prss36, Ntn4, Inhba, Sertad4, Ipo13, Hycc1, E2f7, Dennd2b, Dmrtc2, Or10p1, Mxd3, Xrcc3, Wdhd1, Ahrr, Pacsin2, Ppp3cc, Tbx2, Fam20c, Filip1l, Gabrr2, Nmb, Scn10a, Or10w1, St6galnac3, Hspb3,
Stxbp3, Nfatc2ip, Gcnt1, Gpr61, Gp1ba, Capn6, Nlrp9b, Ccdc88a, Zfp407, C15ORF27, Cldn5, Raver2, Tmem40, Lypd3, Apol6, Dcx, Slc4a4, Cdhr1, Apc, Zswim6, Patl1, Gjd2, Acr, Rasa4, Zdhhc11,
Smarcad1, Ube2e3, Phf6, C16ORF95, Inppl1, Fam184a, Sox4, Yes1, Plxna3, Zbtb7c, Ppfibp1, Gli3, Ccdc134, Nav1, Abca12, Syk, Nrip3, Cd300lg, Tjp1, Garin2, Chd1, Ell3, Alk, Uba7, Chrna10,
Pgap1

Down-regulated or lower (300):
Abca3, Abhd14b, Acot13, Acsl1, Actr10, Actr3, Adam15, Adam23, Adgrl2, Agrn, Akr1e1, Akr7a5, Ankrd13d, Ankrd24, Anln, Ap2m1, Apbb1ip, Ar, Arhgef15, Armc9, Arrdc3, Asl, Atmin, Atp5if1, Atp8a2,
Aurka, B4galt3, Bcap31, Bcl2l2, Bend6, Bloc1s1, C3ORF14, C4ORF50, Cabp7, Hpca, Cacna2d3, Calb1, Ccdc136, Cd99l2, Cdh7, Cenpw, Cer1, Chl1, Chrna4, Clcn6, Cmtm4, Cnr1, Cog7, Cops6, Cox7a2l,
Cpeb2, Csrp1, Cys1, Dab2ip, Dbnl, Ddx39b, Dip2a, Dop1b, Dusp26, Dvl1, Dync1li2, E2f6, Ece2, Ecel1, Edf1, Eef1g, Eef2, Eif2b1, Emb, Eml2, Endod1, Enpp5, Epha8, Ephb1, Ephb2,
Ephb6, Eps8l1, Esd, Etfa, FAM127C, Fam135b, Fam20b, Fam98c, Fbln1, Fbxo10, Fgf13, Flnb, Flot2, Frmd5, Fzr1, G3bp2, Gabbr2, Galnt9, Gmfb, Gmppa, Gnas, Gng2, Gng3, Gnpat, Gpr37,
Gprin3, Gps1, Grin3a, Gsk3b, Guk1, H2az1, Hax1, Hdac8, Herc2, Hgsnat, Hmx3, Hoxd9, Hspa4l, Hspb7, Hspb8, Hspbp1, Hspd1, Hsph1, Htr1b, Htr2c, Ids, Iqsec1, Isca1, Itfg1, Kazn,
Kcnab1, Kctd10, KIAA0020, KIAA0930, Mpp1, Kif22, Kif5c, Kifc2, Klc2, Klf7, Klhdc10, Kndc1, Lag3, Lmtk3, LOC100129361, Lonp2, Maea, Magee1, Map4k2, Mapk11, Mapk9, Mcam, Mcrip2, Med12l, Megf11,
Megf8, Mfsd6, Mib2, Mkln1, Mphosph6, Mpnd, Mrpl35, Mycbp2, Myo1c, Nae1, Nap1l2, Ndn, Ndufa12, Ndufb2, Ndufb8, Ndufs8, Ndufv2, Nefl, Nipa1, Nit2, Nmnat2, Npas1, Npdc1, Nsg1, Nudc,
Nudt11, Ogfod1, Ola1, Olfm2, Omg, Oprl1, Otx2, P4htm, Pafah1b1, Pak3, Pcsk1n, Pcyox1, Pdcl3, Pex5l, Pglyrp1, Pgm2l1, Phyhip, Picalm, Plscr3, Poglut1, Prox1, Psma6, Psmb1, Ptprcap, Pvalb,
Rab24, Rab27b, Rab6b, Rab9b, Ranbp1, Rbms3, Reep5, Resp18, Rgs2, Rnf115, Rp9, Rph3a, Rph3al, Rpl10, Rpl26, Rpl27a, Rpl6, Rps11, Rps23, Rps24, Rps28, RPS4Y1, Rps6, Rps7, Rps8,
Rragb, Rtp4, Scn4b, Sema4f, Sfn, Sgk1, Sgtb, Sh2d5, Sin3b, Six3, Skp1, Slc1a6, Slc24a2, Slc24a3, Slc25a11, Slc25a33, Slc30a9, Slc35h1, Slc39a14, Slc6a15, Slc72a1, Slc9a6, Slit2, Smarca2, Snx3,
Specc1, Spint2, Spock1, Spryd3, Ssbp3, Ssh3, Sst, St8sia3, Stat5a, Stim1, Stmn3, Stmn4, Stoml2, Sucla2, Suclg1, Sult4a1, Sumo1, Syngr2, Syt13, Syt2, Tafa5, Tagln3, Tcea2, Telo2, Terf2ip,
Timm8b, Tm2d3, Tmeff1, Tmem67, Tomm34, Tor1aip2, Tppp3, Tprg1l, Trim3, Trim32, Tro, Tsg101, Tspan6, Ubfd1, Uchl1, Uhmk1, Usp33, Vat1l, Vdac3, Vti1b, Wnt9a, Yju2, Zdbf2, Zdhhc20, ZNF483
